Organism: Homo sapiens
Source: miEAA, NPInter precursor

microRNAs (4):
- hsa-mir-411
- hsa-mir-216b
- hsa-mir-6838
- hsa-mir-206

microRNA set: NONHSAG034561
